# ovarian dysfunction

Organism: Saccharomyces cerevisiae S288C
Source: Alliance of Genome Resources disease annotations
Evidence codes: IMP mutant phenotype; ISS sequence or structural similarity

An ovarian disease that is characterized by irregular or absent ovulation.

Associated genes (1):
- COX15 (Cox15p): implicated, IMP PMID:39471219; ISS based on COX15 (Hsa) PMID:39471219

Further genes annotated to more specific terms (10):
ARA1, ATP2, ERG27, GCY1, HMG1, HMG2, MIP1, PDE2, SCH9, YPR1

Identifier: DOID:1414
Parent terms: is a ovarian disease
Child terms with annotated genes: premature menopause (3); polycystic ovary syndrome (7)
